Organism: Mus musculus
Source: MSigDB 2026.2.Mm, GO biological process

Members (8):
- Ren1 (renin 1 structural)
- Agtr1a (angiotensin II receptor, type 1a)
- Bmp6 (bone morphogenetic protein 6)
- Dab2 (disabled 2, mitogen-responsive phosphoprotein)
- Kcnk9 (potassium channel, subfamily K, member 9)
- Agt (angiotensinogen)
- C1qtnf1 (C1q and tumor necrosis factor related protein 1)
- Agtr2 (angiotensin II receptor, type 2)

Gene set: GOBP_REGULATION_OF_MINERALOCORTICOID_SECRETION
regulation of mineralocorticoid secretion
Exact source: GO:2000855
